Cell type: Purkinje cells, Cerebella
Species: Mus musculus
Database: singleCellBase
Papers: A Single-Cell Transcriptional Atlas of the Developing Murine Cerebellum
Tissue: Cerebella

Markers, PMID 30220501 (2):
Ca8 Calb1
